thrombosis
Homo sapiens, Rat Genome Database disease ontology annotations

A vascular disease caused by the formation of a blood clot inside a blood vessel, obstructing the flow of blood through the circulatory system.

Identifier: DOID:0060903
Synonyms: Blood Clot; Blood Clots; Thromboses; Thrombus
Parent terms: is a vascular disease; is a Embolism and Thrombosis
Child terms with annotated genes: heparin cofactor II deficiency (2); coronary thrombosis (3); Arterial Thrombosis (13); Venous Thrombosis (89); Intracranial Embolism and Thrombosis (24)
Evidence codes: EXP inferred from experiment; IAGP association of genotype and phenotype; IDA direct assay; IEP expression pattern; IMP mutant phenotype; ISO sequence orthology

Genes annotated directly (71):
- ACE2 (angiotensin converting enzyme 2): treatment, ISO PMID:20111697
- ADAMTS13 (ADAM metallopeptidase with thrombospondin type 1 motif 13): IAGP from ClinVar PMID:25741868
- AGT (angiotensinogen): EXP from CTD PMID:11881036
- APOH (apolipoprotein H): ISO PMID:24642748
- BCRP3 (BCR pseudogene 3): EXP from CTD PMID:16932337
- BDKRB2 (bradykinin receptor B2): EXP from CTD PMID:16514058
- C5AR1 (complement C5a receptor 1): ISO PMID:11422211
- CD2 (CD2 molecule): EXP from CTD PMID:16932337
- CD40 (CD40 molecule): ISO PMID:21914625
- CD40LG (CD40 ligand): ISO PMID:21914625 | susceptibility, IEP PMID:15306157 | treatment, ISO PMID:27085896
- CRP (C-reactive protein): EXP from CTD PMID:16931792
- CYP2C19 (cytochrome P450 family 2 subfamily C member 19): EXP from CTD PMID:20978260
- CYP3A5 (cytochrome P450 family 3 subfamily A member 5): EXP from CTD PMID:16754899
- EPO (erythropoietin): EXP from CTD PMID:14979412
- F10 (coagulation factor X): EXP from CTD PMID:1279834
- F11 (coagulation factor XI): IAGP PMID:22633531 | susceptibility, IAGP PMID:19583818
- F12 (coagulation factor XII): IAGP from ClinVar PMID:25741868
- F13B (coagulation factor XIII B chain): IAGP from ClinVar PMID:25741868
- F2 (coagulation factor II, thrombin): EXP from CTD PMID:10064001; IAGP PMID:21070754; ISO PMID:21605330; 1 more | treatment, ISO PMID:15039280; ISO PMID:17293494
- F2R (coagulation factor II thrombin receptor): ISO PMID:14529396
- F3 (coagulation factor III, tissue factor): EXP from CTD PMID:11858183; IEP PMID:9153543
- F5 (coagulation factor V): EXP from CTD PMID:11132655; IAGP PMID:16549134; IAGP from ClinVar PMID:25741868; 1 more
- F9 (coagulation factor IX): EXP from CTD PMID:1279834
- FCGR2A (Fc gamma receptor IIa): EXP from CTD PMID:11588041; IMP PMID:18983497; IMP PMID:20585032
- FGA (fibrinogen alpha chain): EXP from CTD PMID:8473507
- FGB (fibrinogen beta chain): susceptibility, IAGP PMID:17469143
- FLT3 (fms related receptor tyrosine kinase 3): EXP from CTD PMID:16932337
- FUT4 (fucosyltransferase 4): EXP from CTD PMID:16932337
- GAS6 (growth arrest specific 6): EXP from CTD PMID:11175853
- GP1BA (glycoprotein Ib platelet subunit alpha): EXP from CTD PMID:17334511
- GUCY1A1 (guanylate cyclase 1 soluble subunit alpha 1): EXP from CTD PMID:24213632
- HGF (hepatocyte growth factor): EXP from CTD PMID:15367830
- HMOX1 (heme oxygenase 1): EXP from CTD PMID:19168058; ISO PMID:15242554
- HRG (histidine rich glycoprotein): IAGP PMID:9414276
- IL10 (interleukin 10): ISO PMID:12765335
- ITGA2 (integrin subunit alpha 2): IDA PMID:14563646 | susceptibility, IAGP PMID:12412731
- ITGAM (integrin subunit alpha M): IEP PMID:26411420
- JAK2 (Janus kinase 2): IAGP PMID:22467227
- KLF4 (KLF transcription factor 4): EXP from CTD PMID:25339356
- KLKB1 (kallikrein B1): EXP from CTD PMID:25339356
- KNG1 (kininogen 1): IAGP from ClinVar PMID:25741868
- LRP8 (LDL receptor related protein 8): ISO PMID:21119114
- MAS1 (MAS1 proto-oncogene, G protein-coupled receptor): EXP from CTD PMID:25339356
- MERTK (MER proto-oncogene, tyrosine kinase): EXP from CTD PMID:15130911; ISO PMID:15130911
- MMP1 (matrix metallopeptidase 1): IAGP PMID:20616161
- MMP3 (matrix metallopeptidase 3): IAGP PMID:20616161
- MMP9 (matrix metallopeptidase 9): IAGP PMID:20616161
- P2RY1 (purinergic receptor P2Y1): EXP from CTD PMID:17334511
- P2RY12 (purinergic receptor P2Y12): EXP from CTD PMID:17334511; ISO PMID:12897207; ISO PMID:19692114
- PDE3A (phosphodiesterase 3A): EXP from CTD PMID:17482796
- PF4 (platelet factor 4): EXP from CTD PMID:11588041
- PIK3CB (phosphatidylinositol-4,5-bisphosphate 3-kinase catalytic subunit beta): ISO PMID:15834429
- PLAT (plasminogen activator, tissue type): EXP from CTD PMID:12677255
- PLAU (plasminogen activator, urokinase): EXP from CTD PMID:12830724; ISO PMID:20016209
- PODXL (podocalyxin like): EXP from CTD PMID:22016802
- PROC (protein C, inactivator of coagulation factors Va and VIIIa): EXP from CTD PMID:11132655; IAGP from ClinVar PMID:25741868 | treatment, IDA PMID:8073406
- PROS1 (protein S): EXP from CTD PMID:10706858; IAGP from ClinVar PMID:25741868
- PTGER3 (prostaglandin E receptor 3): EXP from CTD PMID:17242161
- PTGS2 (prostaglandin-endoperoxide synthase 2): EXP from CTD PMID:20350286
- SELP (selectin P): EXP from CTD PMID:10544909
- SERPINC1 (serpin family C member 1): EXP from CTD PMID:11132655; IAGP PMID:12595305; IAGP from ClinVar PMID:25741868 | treatment, ISO PMID:17293494
- SERPINE1 (serpin family E member 1): EXP from CTD PMID:12677255; IAGP from ClinVar PMID:25741868; IEP PMID:7495343 | susceptibility, IAGP PMID:17469143
- SIRT1 (sirtuin 1): EXP from CTD PMID:25339356
- SPTA1 (spectrin alpha, erythrocytic 1): ISO PMID:9845553
- TBXAS1 (thromboxane A synthase 1): ISO PMID:12384182
- THBD (thrombomodulin): EXP from CTD PMID:11132655; IAGP from ClinVar PMID:25741868; IAGP from ClinVar PMID:28492532
- TNF (tumor necrosis factor): EXP from CTD PMID:19691487
- TYRO3 (TYRO3 protein tyrosine kinase): EXP from CTD PMID:15733062; ISO PMID:15733062
- VKORC1 (vitamin K epoxide reductase complex subunit 1): EXP from CTD PMID:29581108
- VTN (vitronectin): IDA PMID:15069014
- VWF (von Willebrand factor): EXP from CTD PMID:22352330; IAGP from ClinVar PMID:12649144 | treatment, ISO PMID:9504130

Shown not to apply (4):
- MTHFR (methylenetetrahydrofolate reductase)
- SERPINE1 : no association, IAGP PMID:12632020
- F2 : no association, IAGP PMID:12632020
- FCGR2A : no association, IAGP PMID:9002937

Further genes annotated to more specific terms (77):
APOA1, APOE, AQP1, AQP4, CBS, CCL2, CD46, COMT, CSF2, CXCL5, CXCL6, EIF4G3, F13A1, F7, F8, FBN2, FGF2, FLNA, FN1, GP1BB, GP6, GPX1, GPX3, GSN, HABP2,
HIF1A, HLA-B, HP, IGF1R, IL17A, IL18, IL1A, IL1B, IL1RN, IL6, ITGA2B, ITGB3, KAT6A, KCNA1, KCNJ10, KDR, KIF11, KL, LPA, MBL2, MEFV, MIR223, MME, MMP14, MMP2,
MTHFR, NOS3, NPR2, NRP1, PECAM1, PIGM, PIK3CA, PLG, PON1, PPBP, SERPINA10, SERPINA5, SERPIND1, SERPINF1, SLC38A8, SPTLC1, STAG2, STXBP2, TBXA2R, TFPI, TLR2, TTN, USP7, VCAM1, VEGFA,
VEGFB, XDH
